spermatogenic failure 83
Homo sapiens, GenCC gene-disease validity submissions

Identifier: MONDO:0957250

Genes (1):
- DNALI1 (dynein axonemal light intermediate chain 1): limited (unknown, Labcorp Genetics (formerly Invitae)) PMID:23891469 PMID:36726469
